vacuolar transport
Candida dubliniensis CD36, Gene Ontology annotations

The directed movement of substances into, out of or within a vacuole.

Identifier: GO:0007034
Parent terms: is a intracellular transport
Child terms with annotated genes: protein targeting to vacuole (7); Golgi to vacuole transport (2); late endosome to vacuole transport (11)
Aspect: biological process
Evidence codes: IEA electronic annotation

Genes annotated directly: acts upstream of or within, IEA (8):
- CD36_84200 (uncharacterized protein)
- CTA1 (Cta1p)
- VPS2 (ESCRT-III subunit protein)
- SNF7 (ESCRT-III subunit protein)
- VPS24 (ESCRT-III subunit protein)
- CD36_44820 (uncharacterized protein)
- VPS20 (ESCRT-III subunit protein)
- CD36_52620 (uncharacterized protein)

Further genes annotated to more specific terms (15):
- APE2 (metallo-aminopeptidase)
- VPS4 (AAA family ATPase)
- CD36_29240 (uncharacterized protein)
- LKH1 (bifunctional aminopeptidase/epoxide hydrolase)
- VPS28 (ESCRT-I subunit protein)
- HSE1 (ESCRT-0 subunit protein)
- VPS27 (ESCRT-0 subunit protein)
- RSP5 (NEDD4 family E3 ubiquitin-protein ligase)
- CD36_54200 (ESCRT-II subunit protein)
- VPS22 (ESCRT-II subunit protein)
- BUD7 (exomer complex subunit)
- PEP1 (type I sorting receptor)
- VPS41 (Vps41p)
- VPS36 (ESCRT-II subunit protein)
- CD36_50560 (E2 ubiquitin-conjugating protein)
